Organism: Homo sapiens
Source: Enrichr library BioPlex 2017
Set type: proteins that physically interact with the named protein or belong to its complex
Resource: http://bioplex.hms.harvard.edu/

Genes (30):
UCKL1 RIPK4 PBX2 HIC2 UBB TRMT10C DDX11L8 CREBZF ARMCX3 SAMD1 PBX1 PEAK1 MCM8 PIPSL MAN2C1 SETX MTPAP EHD4 PKNOX1 BRIP1 BCAS3 ADD3 JRK PKNOX2 KCMF1
UBR4 PBX3 PTPN23 MCM9 RTEL1

Gene list: VWA5A
